Disease: immunodeficiency 115
Species: Rattus norvegicus
Database: Rat Genome Database disease ontology annotations
Description: A primary immunodeficiency disease that is characterized by the onset of symptoms of immune dysregulation in early infancy and that has material basis in homozygous or compound heterozygous mutation in the RNF31 gene on chromosome 14q11.
Identifier: DOID:0061081
Synonyms: IMD115; immunodeficiency 115 with autoinflammation
Parent terms: is a autosomal recessive disease; is a Hereditary Autoinflammatory Diseases
Evidence codes: ISO sequence orthology

Genes annotated directly (1):
- Rnf31 (ring finger protein 31): ISO from OMIM; ISO from ClinVar PMID:17576681
